CDK2AP1
Homo sapiens, miEAA, NPInter mature

microRNAs (72):
- hsa-miR-7-1-3p
- hsa-miR-582-3p
- hsa-miR-581
- hsa-miR-517c-3p
- hsa-miR-551b-3p
- hsa-miR-410-3p
- hsa-miR-3148
- hsa-miR-4292
- hsa-miR-155-3p
- hsa-miR-548c-3p
- hsa-miR-654-3p
- hsa-miR-1183
- hsa-miR-4282
- hsa-miR-92a-2-5p
- hsa-miR-548p
- hsa-miR-4255
- hsa-miR-1237-3p
- hsa-miR-7-2-3p
- hsa-miR-527
- hsa-miR-217-5p
- hsa-miR-605-5p
- hsa-miR-30b-3p
- hsa-miR-619-3p
- hsa-miR-935
- hsa-miR-3192-5p
- hsa-miR-137-3p
- hsa-miR-541-3p
- hsa-miR-517b-3p
- hsa-miR-21-3p
- hsa-miR-452-3p
- hsa-miR-3182
- hsa-miR-139-3p
- hsa-miR-19b-1-5p
- hsa-miR-1243
- hsa-miR-548d-3p
- hsa-miR-130b-3p
- hsa-miR-1285-3p
- hsa-miR-3149
- hsa-miR-635
- hsa-miR-223-3p
- hsa-miR-590-3p
- hsa-miR-509-3p
- hsa-miR-498-5p
- hsa-miR-661
- hsa-miR-3143
- hsa-miR-212-3p
- hsa-miR-132-3p
- hsa-miR-518a-3p
- hsa-miR-600
- hsa-miR-606
- hsa-miR-509-3-5p
- hsa-miR-2113
- hsa-miR-490-3p
- hsa-miR-106a-3p
- hsa-miR-2276-3p
- hsa-miR-633
- hsa-miR-592
- hsa-miR-2054
- hsa-miR-586
- hsa-miR-615-3p
- hsa-miR-33a-3p
- hsa-miR-612
- hsa-miR-517-5p
- hsa-miR-570-3p
- hsa-miR-20a-3p
- hsa-miR-548g-3p
- hsa-miR-203a-3p
- hsa-miR-127-3p
- hsa-miR-105-3p
- hsa-miR-33b-3p
- hsa-miR-19a-3p
- hsa-miR-3133
